Organism: Xenopus tropicalis
Source: Gene Ontology annotations
Aspect: biological process
Evidence codes: ISS sequence or structural similarity

Genes annotated directly (1):
- tmem182 (transmembrane protein 182): acts upstream of or within, ISS

GO term: myotube differentiation involved in skeletal muscle regeneration
The process in which a relatively unspecialized cell acquires specialized features of a myotube cell. Myotube differentiation starts with myoblast fusion and the appearance of specific cell markers (this is the cell development step). Then individual myotubes can fuse to form bigger myotubes and start to contract. This process occurs as part of the process of skeletal muscle regeneration. Myotubes are multinucleated cells that are formed when proliferating myoblasts exit the cell cycle, differentiate and fuse.
Identifier: GO:0014908
Parent terms: is a myotube differentiation; part of skeletal muscle tissue regeneration
Child terms with annotated genes: myotube cell development involved in skeletal muscle regeneration (1)
